# POU5F1 (part 2 of 2)

Organism: Homo sapiens
Source: Harmonizome dataset ChEA Transcription Factor Targets
Set type: transcription factor
Association: target gene-transcription factor associations from low-throughput or high-throughput transcription factor functional studies
Measurement: association by data aggregation

POU class 5 homeobox 1. This gene encodes a transcription factor containing a POU homeodomain that plays a key role in embryonic development and stem cell pluripotency. Aberrant expression of this gene in adult tissues is associated with tumorigenesis. This gene can participate in a translocation with the Ewing's sarcoma gene on chromosome 21, which also leads to tumor formation. Alternative splicing, as well as usage of alternative AUG and non-AUG translation initiation codons, results in multiple isoforms. One of the AUG start codons is polymorphic in human populations. Related pseudogenes have been identified on chromosomes 1, 3, 8, 10, and 12. [provided by RefSeq, Oct 2013] (NCBI Entrez Gene Database, 5460)

Genes, continued:
SAP30BP, MB, ITSN1, SALL1, CSNK2B, MYOC, RSRC1, TNIP3, TMEM167B, CDT1, FOXN2, MIX23, PPP2R2D, XRCC5, MUS81, JARID2, GGA3, ANKS1A, NAV1, L3MBTL4, LYPLA1, DDB1, CLSTN2, IQCN, MTMR9,
EPHA4, GFER, RGS9, RPP25L, COPS7B, UBE2T, IREB2, SLC25A51, HTR2C, PRKCB, IL36G, MGAT5, NCOA1, SAT1, XPO1, CBR1, MMP1, ITIH3, PODXL, OR5C1, UACA, IFI16, IGFBP2, CNOT2, EEF1D,
SLC39A14, NTHL1, GALNT16, GPR4, NKX2-8, RPS28, MCM4, NPM1, MBTPS2, SLCO5A1, GINS2, PRTG, IL6ST, TTLL3, CASKIN2, UROD, BUD13, ZMYND12, DST, HERC4, UGT2A3, RBM22, CDH5, ZSCAN30, ASH2L,
MARS1, DDX23, NICN1, NOXO1, ARL14EPL, SHC4, GP5, CDC6, CTSF, TSPAN17, CDK3, CDK5RAP1, HOXC5, CAMK1G, PPP2R5C, LTB, ACTR3B, WDR47, CPB1, BTRC, PGD, KCTD11, SLC12A8, GLS2, EPS15L1,
H2AZ1, PMM2, OAZ1, EPHX4, STOML2, SINHCAF, NEK2, HDAC4, CMAS, PAFAH1B1, FBXW11, PIM2, CYP2C8, WDR4, SLC39A11, ZNF511, ADGRB1, ANXA7, URI1, EFNA4, UBE2S, PROSER1, GSR, RBBP5, SUV39H2,
HOXA5, ZMIZ1, CMTM1, CLP1, PPHLN1, HARS1, SMIM19, RIC8B, NACA, MED14, KIF13B, TFB1M, TALDO1, ZSWIM1, FRMD5, MYF5, ZFP57, ADAMTS2, LDOC1, EI24, SAMD8, COMT, C17orf75, AKT1S1, PRPF39,
LCORL, PCDHGB1, EIF4E2, RABEP2, TRIL, CACYBP, ZBTB25, STAG3, TNFAIP8, SCAF4, NEDD4, STYXL2, CHN1, RBM28, CHRDL2, NFYB, CEP85, FLRT3, GHRH, PNRC1, JUNB, PLCE1, PGP, ATOSB, SLC29A3,
GSTT2, PPIP5K1, NKIRAS2, NFATC2IP, SAA2, VPS36, RAMP2, CMKLR2, CXXC4, UBE2D3, DENND2A, INTS6, MLST8, CNTFR, C16orf46, H2AC11, UQCC2, SPIRE2, PTEN, SGO1, PPIC, SETD5, SNX12, FBXL19, PPM1A,
PIK3IP1, DNTTIP2, TMEM131, LRRC61, SSH2, CLDN2, ZNF408, HBG2, MSH5, PRADC1, RLIM, KIF3B, HMGCL, UQCRH, ST3GAL2, B4GALT3, NCBP2, ADPGK, C3orf18, ATP8B2, ATOH1, PPP1R26, USPL1, GPT, ACOXL,
MTA3, OR2H2, SLC12A4, LRRC36, EFNA2, CCHCR1, H1-2, PGLS, PLS1, SEMA3B, LRRC28, RGMB, MEF2B, PEMT, GPS1, DDIT4, RBMS3, ATG9B, NEUROG2, TSKU, LLGL2, MBTD1, FBXO25, MIS12, PRKAB1,
SMS, BOLL, GALNT8, HINFP, SUGCT, CSMD1, GNB3, SRM, RRP15, CCN4, ABCB4, ZCCHC3, THBS2, ASIC2, UQCRB, CD22, SNAPC5, SFRP2, TIMM10, TP53INP2, PLD3, SLC26A2, GATAD2A, ECHS1, ATP6V0D1,
TENM2, IQGAP3, HESX1, CAPN10, DTX3L, RBL1, IDH3A, TAF3, DAB1, IGFBPL1, ZSWIM4, MRPL24, INPP5K, COG2, FYTTD1, SNX9, NR6A1, GSX2, GRTP1, ZC3HAV1, ZKSCAN5, PLET1, B4GALNT3, DRG1, RHOG,
MGC39545, TRMT5, CFAP69, TNFRSF13C, TBX4, ORAI3, TIMM9, ST3GAL1, CRYGD, FBXO22, CCDC198, NOP53, AGTRAP, SLC33A2, OTX1, KLHL5, DCUN1D5, SLC25A41, MBOAT7, EPHX1, STK40, CAMKK2, TP53BP1, SIL1, ZBTB6,
FBXL3, TSPAN6, MTBP, GPT2, NOLC1, PCOLCE2, GFOD1, SHKBP1, ACOT13, STRBP, KCNA7, DET1, RICTOR, KLK15, PRKCSH, TMEM184B, KLHL32, MRGPRG, TXNDC2, MACROD2, H2BC3, FOXR2, APOA2, EMB, PIAS1,
FOXA1, EPHB2, PPP1CC, PACSIN1, TRMT2A, NPHS1, ZER1, EPB41, AUTS2, GDI2, CST3, ENY2, PLEKHA3, MRPS24, BZW2, TP53I11, COA8, SST, BRCA1, GDF5, NPAS4, ASNS, M6PR, B4GALNT4, TEX14,
ENGASE, PLOD1, CEBPD, ENOX1, LRPAP1, PPT1, HIVEP1, SLC52A1, ERMP1, AJUBA, PCNX4, CNN3, HGH1, FPGS, LYG1, STK17B, PGR, RNF13, CCDC124, DLX5, RGS16, HEG1, MED18, RND2, VPS25,
KBTBD8, UBC, PSME2, GPAA1, SIGIRR, RPLP0, ABCD4, UPK1A, TOMM40L, PDLIM1, DLGAP3, HYDIN, KCMF1, FDFT1, EVC, CCDC85B, SYT14, LDLR, NAPG, CALR, NPEPPS, PLSCR1, LONP1, PLK3, BMP4,
HMGA2, AP3M1, KCTD2, KCNN2, GCM1, SHARPIN, DAZAP2, PLEKHJ1, XIRP2, OSBPL6, ZFP90, ISCU, HES1, GCNT2, PRKACB, TBC1D1, IQSEC3, UBXN1, UBB, IER5L, ARID3A, H2AX, GPR179, ELAPOR1, UTP3,
CSRP1, MORC3, TFAP2D, CDX1, ETV5, GCN1, MSANTD3, NTRK2, EIF2S2, IFNAR1, SIX2, CCDC185, CRLF1, ACTR2, IFIT1, TGFA, RPAIN, PRXL2A, TMEM245, RPS6KA2, RRM1, DDX19B, ZNF226, OR8A1, MAGI3,
HAS3, ELMO1, SEPHS1, MAP7D3, SLC43A1, BCKDHA, TESMIN, SSBP2, ELOVL7, BPHL, COL9A2, FGD1, RNF144A, COPZ2, FGGY, SOD2, FNDC11, CHRNB3, YWHAZ, GAPDH, FGF9, DNAI7, NCOR2, ZBTB37, HBG1,
ACP5, RUFY1, PPCDC, PUF60, BMF, OXTR, IL2RG, HMCN1, N4BP3, PSD, LAMA5, MLLT6, PSIP1, ALPL, IDO2, GMNN, LDHB, G6PD, CEMIP2, FGL2, OSR2, ACOT4, CDC7, CHD5, KNCN,
CFAP100, DMC1, MEF2D, SIRAL1, DMRT1, ISLR2, JPH2, MTHFS, CDH3, DHX37, UBAP1, ZFP3, PTGS1, HDAC3, SFXN5, PEF1, SLC12A5, KHSRP, HARBI1, L3MBTL3, TRIM28, HSPG2, DSCAM, UNC5CL, NOL4L,
PCSK6, ALDH2, ARHGAP8, SLC12A6, PLAGL1, CYRIA, ANKMY1, ZCCHC13, MRPL1, CCT8L2, SLC24A3, MNX1, ANKLE2, TMEM109, FAM219B, MCC, LRTM2, SCAF11, TFCP2L1, RPF1, NIN, HLA-E, IGHMBP2, KAT2B, RPS4X,
DNAJB6, RFFL, SUMO2, IGSF21, MCEMP1, ALG9, SWT1, PLEKHA2, PLPP2, KDM2A, CLDN14, NUF2, DNPEP, CBX7, PALD1, TRMT10A, TBL1X, PRMT8, SEC24D, BHLHE22, PAQR7, HNF4G, LRRC7, SAA4, PPP1R8,
TRAPPC5, CD99L2, MMEL1, PRSS22, GDF3, DYNLT4, MACIR, SCN2B, BCL11B, CALHM5, NSD1, SARS1, HOXA3, MRPS23, OSBPL1A, TXN2, TCEA3, FBXW10, LARS1, KLHL13, NDUFB2, PCDHGB5, H4C1, RTN1, APTX,
EFNA5, SKP1, RAB5IF, SH3BP4, FIGNL1, IL23A, MNT, SDSL, PI4KA, LGI1, HAT1, ILRUN, TOX4, RACGAP1, PIGL, KDM8, HOXB5, FGD4, GAS1, JAKMIP1, CIDEC, SLC6A5, SCN9A, CROCC, EXTL2,
USP44, HSP90AB1, PTPN3, FGF2, CAPN15, DLK2, TMEM230, NSUN3, STX1B, TXN, PDE8A, NCAM2, MLH3, SPP1, AEBP1, SENP2, DEDD, SLC20A1, CNTNAP2, GKAP1, RPL22L1, SP9, HOXC4, LRRC59, PRRC2B,
HAP1, CENPP, SOX2, RUNDC3A, MMP20, IRAK1BP1, GPANK1, ACTRT2, COL8A2, SLC4A1AP, CCNYL1, CCDC166, ZNF207, HEATR1, C15orf62, DYNC1I2, UCK2, AARS2, SET, GPATCH1, VDAC1, ACTN4, SCN3A, RNF112, CCNH,
GMFG, ZFYVE27, MAPK15, H2AC12, CNP, MFAP5, TTPA, C22orf15, C9orf50, HHAT, CDCA4, DIS3L, SPRY4, TSPO, ZNF692, LRFN3, CCNI, ADPRH, NAPRT, IRX2-DT, CDC25A, AHCY, PSMD2, HBS1L, KREMEN1,
YIF1A, ABHD8, ASPDH, ITPR1, SPRED2, PLLP, PFKP, ASXL1, DACH1, RGMA, YARS1, BAD, IFT25, MAP2K4, CBR4, RTEL1, PSMD1, ISL1, KYAT1, SLC39A1, GPC2, PDSS1, PRAC1, GATA6, SEC11C,
SLX1B, CCNT2, OSBPL11, IRF9, SATB1, NANOS3, CLCN3, LINC01011, ACSS1, FKBP7, SCYL3, OTP, GNAQ, SP2, EPCAM, NACC1, E2F4, RFTN2, GRK4, ARHGDIA, CKMT2, ADGRB2, PID1, PSRC1, DTX1,
RAD51AP1, GSTM2, PTMA, PDGFRB, ACD, MGST3, GRHL2, GTF3A, ZNF106, TXNDC15, ARMC12, RPL41, SH3RF2, CLHC1, TRIM46, SOX6, NDUFS6, SDR16C5, ADGRE5, BOK, C9orf85, ARMC1, GP1BB, GSPT1, RALBP1,
PPP2R1B, PPP6R3, INAVA, MITF, TMCO4, CDCA7, MATR3, ELOVL6, NAALAD2, CAST, ARMH3, ACP2, KAT5, SBK1, THOC1, ADPRM, STAC3, C2CD3, LOC102288414, GPD2, PDE12, RTF2, NUP54, SLC16A3, SRP68,
SCNN1A, SCAMP4, RAPGEF1, ZBED5, MC3R, KCNB1, ATXN2, SCARB2, EPN2, BRI3, GINS3, SLC15A3, NUDT9, RPS3A, NUDCD3, KIAA0513, TMSB10, SNAP25, EHD1, CHAF1A, ZNF451, ARHGEF2, RERG, NDUFAF3, NUDT5,
P3H3, WDR45, LIMS1, PIP5K1B, BCOR, ITPR3, AKAP1, NDUFS2, IKZF2, BAG5, TAF1C, SHBG, COX20, EXT1, ASB6, IRF2BPL, STC2, ADNP, LEMD1, HOXA7, DENND2B, PRPH, MAB21L1, KIR3DL2, EHF,
SMIM8, GNGT2, RPL8, PDP1, ABCG1, CPNE5, ZDHHC18, NEUROG3, SLC27A4, XRCC1, TCF7, SGCE, COL4A5, CA3, SLC25A39, CENPT, PRKCQ, XAGE2, STAP2, ZBTB43, EEFSEC, NDUFS4, SCAMP5, METTL6, TMEM129,
PTPRF, ANKRD13B, SBNO2, CAPZB, NXNL1, UBE2J2, ACTB, RRAS, CRADD, GPC4, PFKL, MRPL45, DUS2, HELQ, NCOR1, PCYT1A, H4C11, ATP5PD, CACNA1G, MPPED2, ELAVL4, CNIH4, SLC9A2, CNST, MFNG,
BAG1, TAF15, APOC3, ZBTB7B, CSNK2A1, NEDD8, KMO, A4GALT, TMEM50A, TXNL4B, TUBB4B, MEA1, IKZF3, GIMAP3P, HIRA, AGPAT5, SH3GLB2, SYNGR1, PRG1, GZF1, PAN3, CRYGC, RPL23A, EAF1, TEX46,
C1QTNF9, ARHGEF10L, ADD2, MSI2, FAAP20, DNMT3L, SLC12A2, C19orf47, PRDM13, ENDOV, APOC1, ENC1, GMNC, KIF24, TEX9, ZNF687, UTF1, AMFR, CCDC86, MTX2, SEH1L, CMTR1, RECQL5, RAB4B, CHST3,
PROM1, TEKT5, NNAT, CUL4A, ARSD, RCOR2, ZFP64, SLC45A4, FAM168A, MRPL36, RBBP7, TLE5, DAPK1, FAM174A, TMEM43, ECI2, DNAJC7, SCHIP1, RGL1, USP13, GBP1, PTGES, LAMP3, UBAC2, CEP135,
LUZP1, PELO, RCBTB1, POP4, UQCRC1, ZNF384, LDHD, THPO, CRYZL1, MYL6, UGCG, TRIM40, ST6GAL2, HOXA6, LNPEP, B3GALNT2, ITGB1, IQCC, ITFG2, KRTAP3-1, SERTAD3, ADD1, TOMM7, P2RX6, LYRM7,
MED25, TNS3, OR6P1, OCEL1, ATP6V1D, DGKQ, H2AC21, LRIG1, GALR3, SERP1, PRELID2, SRC, TANK, DLC1, FRS3, CYP26B1, H2AC7, MARF1, GRSF1, TRIM33, OLFML3, TTN, SULT1A1, ZMYM1, TULP1,
CDC42EP3, CRTAC1, PTPN12, NTAQ1, TMEM125, CASP7, ZC2HC1A, STX1A, SLC13A2, M1AP, SYT7, ZNF324, WDR11, REV3L, ZMYM2, SNUPN, PAX2, ACKR3, UTP4, PPARD, FAT3, ASAH2, NFYC, NUFIP2, TTLL4,
ANKRD6, PMF1, TSR2, UBA5, MIDN, PLEKHG4, MAN1B1, TGIF1, ING2, SATB2, EZH1, GTF3C4, ENPP2, HCN4, VAV3, GINS4, SREBF2, HSPA1L, RFX2, TVP23B, SIGLEC8, CORO6, STX16, RARG, NFAT5,
CASTOR1, KHDRBS1, TLE1, SLC39A2, PRKAB2, PRSS46P, GNA13, MRPS21, SCGN, TAF12, HSD11B2, TBX5, HYAL2, CHCHD10, ADAM23, SH3BGRL3, ZNF385B, PPP2R5E, STARD7, MEGF9, OSM, RETSAT, WDFY3, ANKRD35, RGP1,
ICOSLG, CDC42SE2, PLEKHG5, NEXMIF, TPTE2, NKX1-2, KRTAP5-5, CNR2, PGM3, SF3A1, GBA2, DUOX1, KIRREL3, BAMBI, IFNA4, RPL27, THEM4, TMEM143, TBC1D10B, TBX15, ABHD17B, ARSA, ANGPT1, ZWINT, PIGH,
LRRC15, KLF13, HSD17B14, AURKA, POU3F2, ECI1, UBE2O, JTB, AGO1, CHMP1B, HCST, TMCO1, HIVEP3, LMBRD2, NUCKS1, SFN, OSBPL2, SKA1, PKN1, ADGRD1, SRSF6, YARS2, HBP1, CABLES2, FBXL17,
DOCK5, CHFR, RPS19BP1, PLBD1, BTN2A2, UBXN8, POP7, GJC1, HOXB2, CDK6, UBQLN4, ATXN1, SPINT1, RNF125, FBXL13, PIGY, CCDC174, RPS5, GALR2, ESX1, KCNH3, PCDHGA9, LRFN1, FBXO8, TEX15,
TBCEL, DHRS13, GNAI2, ZFPL1, LRP6, APOBEC1, MAP7D1, ATOH8, ARHGEF19, ITGA9, PATJ, RNF168, COG1, AGO2, GET1, GPN3, SUZ12, IRF2BP1, LRATD1, LFNG, ZFAND2A, MCM3AP, MRPS9, MNAT1, TSTD2,
SRSF2, ACCSL, LAMA4, ERN1, RPS27A, SPTA1, SMAD7, TAFA3, OVOL2, JAG1, RIGI, KDM3B, GJB5, PPP2R5D, PDGFA, NKX6-1, ADAMTS6, GABRA1, DDX55, FAM13C, OTUB1, SFTPD, ZBP1, EPC1, GPC1,
BCAR1, GOLPH3, RANBP3, SLC1A4, PPP1R7, CDK17, FAH, ARID5B, SLC6A1, SHROOM3, SLC60A2, PLCXD1, PNPLA3, TKFC, MESD, SLC30A7, EPHA1, SACK1E, PDXP, CSNK1G2, SLC17A6, SLC18A3, USP46, SNW1, NR2F6,
STK39, CDX2, HRH3, SH3BP5, COX6C, TFAP2A, MFSD1, PORCN, PKDCC, KLHL42, ESRP1, PTPN13, CSRNP1, CDX4, EXOSC2, ZMAT4, GSC, PEAK1, PIH1D2, ONECUT2, MPND, PFKFB2, PPARGC1B, SSBP3, ARHGEF12,
CYP11A1, ZMPSTE24, ABCC1, CELSR3, SASS6, SLC35E3, MTFP1, WDR27, FITM2, PEG10, LONRF2, KANSL2, PRUNE1, DIXDC1, TBC1D13, PHF10, TBC1D25, ZNF638, B3GNT7, SLC7A7, NPM2, ZW10, PANK4, ECD, TRAIP,
PSMA3, GET4, RPL13A, RAB30, SPATA3, ZNF623, NR0B1, ASS1, GFUS, CEPT1, SMC4, SLC30A6, PALMD, LARGE1, GPR142, SPATA24, CCS, ATG10, PRP4K, MFSD6, HNRNPU, SLCO1A2, NUDT15, SLC1A7, EIF1AY,
SNX11, S1PR2, PYM1, CHCHD2, MLLT10, PSMC1, DPPA3, ABCG2, DEPDC7, SMG5, GTF3C6, PFKM, TOP1MT, SLC25A53, DLX2, PLEKHA4, STX3, DERL2, NAA80, ZNF704, IFITM1, FEM1B, NXT1, XKR9, HSPB2,
LPP, HOXB13, ZNF174, VPS28, AGPAT3, RAD51C, CADM1, DCAF11, PHAX, MYCN, UPP2, ARHGAP24, CDC123, HOMER1, SCYL1, TNPO2, CLDN7, CADM3, LATS2, TCP11, SLC5A11, SORT1, GRAP2, FYRD1, DDX28,
FERD3L, CYSLTR1, ASB18, CASZ1, GABRG1, TRAP1, PHLDA3, GTF2A1, CANX, CSE1L, ACP6, RPN2, MGAT2, THSD1, CHN2, FPR2, IRGQ, TSSK6, IFT20, TLE3, MYBL1, POR, NPAS3, PMAIP1, PIAS3,
NRF1, EAPP, AP3M2, EXO1, SLC27A1, PHC1, CCL2, USE1, EN2, MSH6, REPS1, ANK2, ATF3, TONSL, FBXO32, TXLNG, HSD17B7, TBC1D9, SLCO4A1, GALNT1, HDAC2, CPLX1, CXXC5, POLR1E, NFE2L3,
SNAI1, IL2, MAT2B, KLHL28, PTOV1, VPS4A, IGFALS, STAT1, CTIF, USF1, FOXP1, GFRA1, GRN, DLGAP4, TGFBR2, CD300LG, NOTCH4, DLL1, BANF1, ZMAT3, LSG1, TICAM2, RPTOR, RHPN2, TFAP4,
MRPS27, CSGALNACT1, PSMB1, APOD, GABARAPL2, POLDIP2, PRDM2, TMEM98, SEMA6D, SLC25A43, TRAF4, SUN1, ALAD, ATP8A1, NHLRC3, C10orf88, SOX3, ZNF436, C1orf54, NUDT22, CNR1, SLC15A4, CLEC12A, CALY, MAP2K7,
THRA, HELZ, MEF2C, RHD, EEIG1, RAB12, ADCY5, TM4SF1, MUL1, MSLN, ANO8, INTS12, UBL3, MKX, IL12RB1, TIGAR, MIF, CORO2A, NEFM, CEP57, SLC27A2, GUCA2A, TOR3A, GTPBP1, MUC4,
PCCB, DKK1, DPPA4, AOX1, OSTC, TMEM106B, MSX2, SESN1, SHISAL1, FLYWCH2, COPE, H4C5, UTP18, SMTNL2, TSPAN12, ANKRD46, SYT11, TRIM2, GAD2, CSAD, PDLIM5, LRPPRC, MED12, USP14, SHISA2,
DNAJC15, UNC5B, MYNN, RNF41, HVCN1, E2F2, ANO6, BACH1, SLC6A6, PPFIBP2, ADCY3, MYG1, HIGD2A, EPHB4, PIK3R4, CDKL3, MAP2K1, NKAIN1, SPIC, MTM1, BCL2, SOX5, SHH, ANGPTL6, NFRKB,
NUTF2, PTPRK, MRPL34, MIS18BP1, RPUSD4, CEP95, ARRDC1, FAU, B3GNT1, PACRG, PGAM1, GIT1, POGLUT3, DPPA2, SAP30L, ZNF235, SLC35G6, C9orf152, DUSP28, ZNF521, DORIP1, IL18BP, DSE, CEP112, POU6F1,
TPGS2, NUDT1, FLJ46347, FZD2, BAIAP2L2, MYO1B, TRAPPC3, DNAAF3, SLC67A2, BECN1, MGA, HNRNPDL, AAAS, LMTK2, UBR3, FAM216A, PA2G4, CSNK1E, PCDHGA10, CENPA, FOLR2, SETD1A, STPG1, RPS16, ZMAT5,
ASPSCR1, TET2, FNDC4, ACAD11, C3orf62, HMGN5, PHF3, UGGT1, SLC35F2, FGF12, LST1, KANK1, ZFYVE1, PAX7, GPX1, TMEM168, ZNF395, SEMA3E, UBXN10, COX10, RAB23, IER2, RPGRIP1, TCF25, FUZ,
RESF1, TOX, IL1RAP, GALK2, LHX5, DRAM2, NFKBIA, NLE1, PSPH, CCDC134, UCKL1, FGD2, RTBDN, ELOA, WSB1, EMC10, INSC, SYT13, APOC2, AP2M1, APRT, SHC1, MAF, NNMT, LTA,
ZCCHC14, ARHGAP28, ECT2, ATRN, CALB2, BNIP2, GLO1, EIF2S1, ASB1, PDE10A, HSD3B1, SYTL1, DNER, GIMAP4, GTF2F2, OGFR, SIM1, APOM, LRRC1, TAC4, APPBP2, COXFA4L3, LIPE, GTF3C3, KRAS,
TRAK1, LRP2, MKRN1, TTC23, SOX4, HEATR5A, PPP1R11, TACC3, KLHL26, MRTFB, KLHDC4, PPM1J, KCNU1, CDC42BPB, SCD, DCTN6, CADM2, MTMR12, ADD3, MTRF1L, DHRS7B, ALG8, GK5, PARP9, CWC27,
CNPPD1, PDHB, FAM162A, CTH, VWC2, CD6, TMEM176A, IKBKE, TRIM62, MAP3K11, FOXO3, PLAC8, LRRC41, H2BC26, RBM17, RRN3, EMC7, RASGRF2, CEACAM1, PRDX4, CLUH, NRGN, ZMYND8, DOCK6, SLC15A1,
TSPO2, KIAA1217, CNOT10, WDR45B, LCK, NOD2, HDAC7, RBM14, HEXA, GRIK4, TLN1, SFRP1, SERBP1, UGDH, SLC6A12, IL1RAPL1, PAX9, RASSF1, SAMTOR, ANAPC7, LPCAT4, PPM1H, KRTDAP, CDSN, COQ2,
PRRX2, IL13, TYRO3, CCDC88A, SUMO1, SLC7A3, CDS2, XCL1, LAMC3, NOTUM, ATF4, MORC1, CEP120, CCDC33, NTMT1, CTSS, ASIC4, DAB2, SPIN1, IGF2BP3, PCDHGA4, RCC1, DGKA, COX7A2L, ERCC2,
GRHPR, DEFB1, ERCC1, SULF2, INTS5, TMEM170A, NT5DC2, NUTM1, AP4B1, ITGAV, PPM1F, WT1-AS, KMT5B, TCAM1P, FBXO36, ELAVL3, ELL, ZFYVE21, TMEM53, HES6, TMEM253, PDIA6, TMEM164, WDR20, PSMD7,
DTNB, CNOT9, PIK3C3, SETD4, FOXJ2, POLK, H2BC10, RHOC, RAB5A, TCTA, NELL1, DUSP1, CFAP206, WDR82, ZNF582, OGT, DNAJC27, FNTB, ARPC3, LOC101928761, NUB1, GIN1, HSP90AA1, LARS2, SCN5A,
FBLIM1, C7orf33, CERT1, ALKBH7, PSMG3, RANBP17, RPRD2, DAPK3, IL12B, HNRNPUL1, CHST8, SLC5A1, H3C3, CASS4, PIRT, TMOD3, CKS1B, ARX, SEMA3C, MACROH2A1, CBL, DCP1A, RRM2, RCOR1, USP10,
PVR, UGT8, TBC1D17, TMEM145, YAP1, RASGRP1, PHOX2A, VSTM2L, PCID2, NRSN1, KIF21B, SMPDL3B, TRUB2, PPFIA2, PCYT1B, KCNRG, UNC45B, DACT1, TDRP, TUT1, TFE3, SHE, MSRB2, HASPIN, MRPL12,
PTPRN, SNX5, FDX2, LIPG, HOXB8, ITGB7, WIPI2, NKAIN3, GABARAP, IFT80, PTCH1, ERBB3, MAPK9, ACYP2, OBI1, SRSF1, POLQ, DAG1, COMMD2, SLC25A26, HOXB6, RITA1, CYB5R1, RAB3IL1, SEMA4B,
NES, SLC30A2, GRAMD1B, LRRTM3, PRPS1, GEN1, H2AC14, PHB1, KCTD18, ALG13, SOS1, TRPS1, FHL1, SLC1A2, IFFO2, GAD1, UTP6, KCND3, SGSM1, MRPL28, PELI3, RNF114, NLN, H3C11, DYSF,
SSTR4, RBMS2, PEX13, DLST, DYNC2I1, KEAP1, SLC2A3, TSLIG3B, USP49, ALDH7A1, ATP6V1G2, MOBP, MTHFD2, GALK1, TSPAN15, ATP5PF, TMPRSS12, GFM2, APLP1, MRPL58, FOXD3, ACOT7, HOXD12, AHCYL2, DGKE,
PPARG, CDC50B, STAC2, LOC102723903, ELF3, PPP1R9B, ITIH6, SLC8A2, HROB, GOSR1, SPAG9, DHX8, SLC19A3, POU3F4, SLC2A2, BRMS1L, OR5M9, DCBLD1, FAM181B, C17orf67, KLF9, PPP2CB, MYBPH, PGK1, H2AC4,
TAF6, TKTL2, KICS2, TSC22D1, TWSG1, ATXN3, BCAN, TMCO6, ATP1B2, PLGRKT, NACC2, SAT2, LOXL4, PPM1K, SEMA3A, CTNNAL1, PDS5B, ANKRD52, FICD, DPH7, SMTN, DGKB, KLHDC3, CFLAR, ZBTB7A,
COPB1, OR5AR1, POLDIP3, TSSK4, PRELID3A, FAM131A, FSTL1, RPS2, LRCH4, INA, SOX1, ARID1B, MICOS13, TAGLN3, TMEM181, SNURF, RBP7, MDM4, RPS15A, HDAC1, CELF2, GABPB2, NCOA5, TARBP2, USP22,
SLC25A36, TIMD4, SPOCK2, CRYAB, CCDC77, EBF1, GNA14, DPY19L4, PRDM14, LSAMP, DPEP3, SLC35F4, CNGA4, HOMER2, CHD4, TBCE, NTN1, UBXN6, SFMBT1, PHF23, TNIP1, TNFRSF18, ARMC9, ATP1A2, ID1,
HSPA1B, PDE8B, TFAP2C, H1-5, RXRG, TMEM40, PEX3, AKAP19, SMARCAD1, TNFAIP1, PLA2G2F, ENOPH1, GTF3C5, KIF3A, SLC25A25, NUDCD1, BAHCC1, INHBC, HLA-A, KITLG, TMEM229A, STAU1, LIFR, COQ10A, ATP10A,
SLC16A5, TGFBRAP1, TOB1, TENT2, CTBP2, WIPI1, YLPM1, PCDH8, IDUA, NDUFB10, PIP5K1C, SMC6, ZEB2, S100PBP, DYNLT1, MID1IP1, CDYL, MCEE, UNQ9370, DNAJC16, EBF4, IGSF3, RAX, EPB41L4B, RAP1B,
TNNI3, PDPN, ZNHIT2, HNRNPH1, PLEKHB1, CLDN12, ENO4, SLC39A4, TPK1, TRIM34, CFAP263, ZNF536, ABL1, HNRNPC, FOXD4, PDX1, RIMKLB, RCC2, ZMYND10, TRAM1, ARMC6, CLEC7A, FDXACB1, TOR4A, MYOF,
RSBN1, DPP6, HPD, DEF6, PDRG1, ZFP62, CLCN2, WDR49, SSR2, H4C4, DAPP1, CCDC57, ARHGAP15, ERBB2, HOOK2, JPT1, NATD1, SLC2A1, NRAS, ZSCAN2, CDC37L1, FOXD2, CAVIN1, PALS2, ARHGAP12,
CMTM8, JADE1, CADPS2, MAT2A, PRND, PAOX, ZFC3H1, PTPRT, PTPRJ, ILF3, TCF4, NUP153, HMX3, C6orf47, MTIF2, RGS17, FAM107B, GPC6, MAN1A1, XPA, FLOT2, G6PC2, HLF, SPARCL1, SPMIP8,
LOXL1, FTSJ1, TFRC, SMPD3, PSTK, SMG1, LMO4, ACLY, TEAD1, SCUBE3, COX18, ZNF462, SLC9A8, RABGEF1, HLA-DRA, AMH, ADRA1A, ZSCAN10, CEP78, TSNAXIP1, CCN2, TRPM1, MECR, TTYH1, SPPL2A,
TMEM121, BEST3, LRBA, RAB33A, CHD9, ZC3H18, EDRF1, HSD17B11, FGFR1, GPX4, MCF2L, OMA1, MRPL3, ARIH1, PLA2G5, CLEC2D, GNG13, RBPMS2, MAP2K6, FAM229A, FBP1, MAFB, CRISP1, DIDO1, RTN4IP1,
RNF141, LRRC34, PECAM1, FOXRED2, GPRIN1, GID8, AGFG1, CISD1, MRGPRE, BCL9, TTC17, NEK3, STAG1, CEND1, USP1, KDM7A, ASF1A, PTGFRN, HOXA13, ATAD1, STMN3, MRFAP1, SASH1, RPS20, MYO10,
BSCL2, ITPK1, ZBTB1, GLT1D1, SLC26A9, PRKG1, ADIPOR1, MOV10, IFNGR2, CCNC, RBFOX2, MARK3, SAMD4B, PPIL3, ECHDC2, METTL5, SETX, BCL2L14, BMPR2, CLEC4M, ARHGAP21, PARK7, EN1, NDNF, KDM3A,
CHAC1, ACSBG2, NR4A3, PLA2G1B, RPL38, THBD, TMEM263, CEP68, CDC42SE1, TRIM44, NRN1, RAP1GAP, KCNN1, TSPAN13, MPV17L, DHFR, TRA2A, PTTG1IP, REN, CEACAM16, LRRC40, RBFOX1, POMP, HMCES, PDZK1,
CDC16, DHCR24, DENND11, SLC9A9, RABGGTB, PKMYT1, WIF1, PDCL2, PPIA, RAD54L, TUBB2B, LZTS2, OTX2, RPIA, GSS, GRID2, SPRY2, CDC20, SMARCE1, CPSF4L, HK3, HIF1AN, SFRP4, EED, NCF1,
NSFL1C, STK16, H2BC12, WRAP73, HAS2, HEXIM1, GRAMD1A, NDUFAF6, BMPR1B, TMEM106A, WDR1, ZPBP2, PHYH, ADAM19, MMP16, MAF1, AMIGO2, CHCHD4, GLRA2, RYR1, LRP8, ZNF296, SH3GL1, NAXE, RPS3,
SLC22A23, CRY2, CLSTN1, NFIA, MBNL2, ATP2A3, EGR2, KIF26B, CTNNBIP1, NUP50, MMP14, HOXD3, PRPF19, INMT, PPP1R14A, RNF151, ZCCHC9, SOX13, IP6K1, DFFA, NEU3, DGKG, VPS51, SACS, STK11,
ATG14, TEF, OR2B11, IL11RA, BRWD1, SNAP91, IQCK, MPLKIP, VMAC, EXOSC5, PURB, FLACC1, GNRHR, PTK7, PTPN6, BUB1B, AQP3, PECR, HMX2, ANO4, NECTIN2, NEFL, OVCA2, KLRA1P, SRGAP3,
PRKN, HELB, ABCA6, GJA1, SEMA5B, DPH1, FNBP1, COX7A1, VRK1, NUDT2, CLDN4, RARA, P2RY12, NEUROD1, ERH, CCND1, FMNL3, ARNT, PLA2G4A, PLEKHA5, TRIM71, AMBRA1, NTNG1, ACP7, PSME3IP1,
IGFBP3, NGRN, OR2L2, RBKS, ATG101, PXMP2, SPIB, B3GALT4, CCN3, LNX1, CHL1, PLEKHA1, KLF2, NYAP1, ING4, KIF11, PSORS1C2, DDX5, GID4, SAMM50, MANSC4, LIX1, CNNM3, MED23, NCK2,
CAMTA2, MTCH2, RAD50, BNIP1, ENTPD6, CXCR3, DLL4, MBIP, COX11, CUX1, ALG5, SLC38A10, NDUFAF1, TCF3, MKRN3, NIPAL1, VPS26C, PPCS, FBXL14, PSMC5, PP2D1, CNTNAP3, INO80, DPF3, WNT3A,
DYDC2, TTYH2, ITGA5, DND1, ACVR1B, CCDC12, CDK14, PIAS4, TERF2IP, HAUS6, SNAPC3, EIF1AD, WWOX, GNG4, SAXO6, SMARCB1, HES2, ICAM1, WFIKKN2, ADGRA2, AK1, FSCN1, DEPTOR, CWF19L2, MED6,
LPAR6, XPO4, PAX6, PYY, POU6F2, SLC12A7, HHIP, R3HCC1L, RPL7L1, RBM48, KCNQ2, CD2BP2, PIM1, MLKL, BMI1, CSTF3, ARFIP1, H4C13, C19orf44, CA5A, ARHGAP17, POMT1, SPARC, MARVELD3, LMX1B,
TINF2, HACL2, SREBF1, ARMC5, SLC25A22, LCOR, B4GALT5, HSD17B3, TMED9, EFHD1, UBE2V1, RBM5, SYTL3, BAZ1B, MEX3A, FZD3, RABIF, DPM2, SMPD4, SERTAD2, ITPRIPL2, NCKAP5, SDC4, MTIF3, FBLN5,
URGCP, H4C14, ICE2, RSPH1, ERC1, WWTR1, ITGA1, CYFIP1, NTM, ZBTB34, ATG13, ALLC, ALKBH5, CIT, PGM2, MOB3C, ATP2B2, CHMP3, SDHA, SLC1A5, CHORDC1, LIN28A, RB1, NSF, RPE,
HILPDA, DGCR8, TBX1, WTAP, FIBP, TGM3, AHNAK, TAL2, RNF103, SEC61G, CD164, PRR15L, PRPF40A, CNOT8, EEF2, RNF144B, DQX1, RLN1, ZFP42, ALKBH1, POU5F1, NR2F1, HHEX, COPS5, GSTM3,
TARS2, RAB34, DHCR7, ATP6V1F, TMEM100, BIRC6, BRD2, ROR2, FUBP3, MUSTN1, DHX9, IRAK3, TBX3, C18ORF21, CA13, DOP1B, PKIA, TIMM44, KLHL7, PTBP2, H2BC14, BMS1, IGFBP7, ESRRA, DNAJB12,
PTHLH, ZPBP, NME1, DCDC2, NCAPH, USP48, GBP5, PDCD7, KCNIP2, SDHB, TAAR6, MUC1, GEMIN7, OOEP, ZNF282, DHRS7, MTNAP1, FBXL22, LIAS, HDIP1, HS6ST2, SSX2IP, RNF10, SPMIP3, UBL7,
RTN3, PPP2R3C, CLCC1, FARSB, H2BC21, CASP2, PIF1, ZNRD2, CNGA1, MRPL52, ARL15, PPP1R15A, DACT2, ADAMTS16, HSPA8, ANKRD13A, MDFIC, SPTBN1, CDKN2A, SRARP, NR4A2, CCNY, FLT1, ORC2, SLC35B4,
PHACTR4, KIAA1143, JAK2, STX4, KCNC3, NRARP, FIG4, ZFYVE16, SLC16A11, PAXIP1, MAP10, SUPV3L1, SSTR1, SEC23IP, NDE1, OPA3, OGA, CRTAP, FJX1, TUBB, DBR1, SUSD2, TTC39B, ADSS2, KIFBP,
ALPI, TENM4, TMEM144, ALDH1A2, PATZ1, SLC35A2, WWP1, GSTP1, EIF4A1, MESP1, NRXN2, SLMAP, GOLM1, AP3S2, GPBP1L1, MRPL42, ABCC12, FAT1, SYT9, ENAH, POLR1H, CCDC117, PRDM8, SMYD2, ETNK2,
FEV, PITPNC1, SPRR2B, NOB1, RYBP, CENPL, GPR37L1, CD63, FRMD4B, ZNF335, ADGRL1, SLC33A1, CFAP68, TMA16, CAPRIN1, CFAP300, CASC3, BARHL1, ARMCX5, COG3, HNRNPR, FSTL5, ABCB8, RSPO1, MEGF11,
TEAD4, RNF207, UBE2E1, TCF19, KCTD6, SNRPB2, SCRIB, HS2ST1, ASB9, SCRT1, MYO3B, TNFSF11, ENKD1, DCXR, MRPS2, PCK2, COL25A1, GCLC, LAPTM5, DTL, ZNF280B, PER2, MLLT1, TDRD3, CLEC3A,
EYA2, ZFTRAF1, ELAVL2, SCD5, B4GALT6, ZBED4, ODAD4, PSMA1, COMMD4, SCN3B, HINT3, UBE3C, LAP3, MRPS15, RSPO3, LHFPL5, MRPS30, BRD4, TRIP6, DCTPP1, NFIB, PCDHGA7, RAB19, KCNJ16, SESTD1,
MRPL33, DNAJC11, CXCL14, TRIM16, FLT3LG, BUB3, RIOK2, PRKCZ, NANP, NUAK2, NODAL, CDKL4, NAT10, NEDD4L, DLX6, IL17RC, LYRM9, EIF4EBP1, MTNR1A, OTOP1, STAG2, QRSL1, ATP5F1C, ALDH3A1, HMGN2,
PRMT3, RHBDD3, NMUR2, SYNGR4, FOXA2, HCK, RBM4, MAST1, ABCC4, INSM1, FKBP4, SNCB, CBLL1, LSM2, DDX46, MGAT5B, GNG3, PCDHGC3, TPD52L3, GTPBP6, SMIM3, GPR50, LETM2, CDH10, SLF2,
MME, PLEKHM3, R3HDM1, NOP10, ARHGAP1, RNASEH2B, UBR5, FUNDC1, ZC3H3, TNFRSF19, LAMTOR2, ETV2, MVK, ME3, APOE, GJB3, ACAP1, NDUFS1, LRAT, TMEM185B, FAM185A, OR2C1, SLC25A4, TIMM17B, MTCH1,
ZC3H10, FBXO7, KLHDC7A, ZFHX2, YPEL4, BMP8A, ARPC5, DLX1, U2SURP, MTFR1, MCL1, UBE2G2, ANKRD24, LAMB1, ZNF655, ENTREP3, ZNF180, ISY1, CHD2, PGRMC1, RAI2, HK2, GOLGA7, SLC46A3, PLCD3,
BDNF, H2BC17, TLL2, COMMD7, YKT6, GUCY2F, IKBKG, KCNS3, HIVEP2, KLHL25, CAMK2N1, SAPCD1, KIFC2, CFH, L1TD1, RAD54B, TMEM131L, MIOX, PIP5K1A, H1-1, TAT, GDPD4, FBRSL1, HTR3B, FKBP2,
INTS9, GJB2, FNDC8, EHD3, H3C6, FGFR2, MOS, CNN2, ISG20L2, GUCD1, TRIM25, HMBOX1, FHIP2A, COMMD5, BLCAP, DOK2, BTBD9, TSC2, ARHGAP22, SCN1A, FEZ1, C1orf50, PRKCI, FASN, DNMT1,
DTNA, PTPRG, FRMD4A, VIT, PTGES2, ARHGEF1, GAL3ST4, GIP, PLCG2, CCND3, HACD2, GAL3ST3, CAMK1D, CNPY4, RFX4, AKIRIN2, RBPMS, BCL3, TREM2, ZFP1, KRT13, TRIP4, SLC71A1, DPY30, NPC1,
L3HYPDH, APOA1, CHMP7, MITD1, EPN3, PBOV1, NOP9, MEIG1

Link: http://www.ncbi.nlm.nih.gov/gene/5460
